# astrocyte chemotaxis

Organism: Drosophila melanogaster
Source: Gene Ontology annotations
Aspect: biological process
Evidence codes: IMP mutant phenotype

The directed movement of an astrocyte guided by a specific chemical concentration gradient. Movement may be towards a higher concentration (positive chemotaxis) or towards a lower concentration (negative chemotaxis).

Genes annotated directly (1):
- orion (orion): involved in, IMP PMID:33758182

Identifier: GO:0035700
Parent terms: is a astrocyte cell migration; is a cell chemotaxis
